Factor: ZBTB33 (zinc finger and BTB domain containing 33) (part 4 of 6)
Species: Homo sapiens
Database: GTRD 20.06
Method: at least one ChIP-seq meta-cluster of the factor in the promoter, -1000 to +100 bp from the transcription start site

Bound genes, continued:
RPL19P17, EIF4ENIF1, WASL-DT, POGK, TDP1, VPS45, AC015802.1, DUSP7, NAA38, ENSG00000272281, SYNJ2BP, CPTP, ARPC1B, P2RX4, URAHP, PIK3C2A, USH1C, LRRC74B, PPM1K-DT, EMC10, AP001781.1, HMG20B, PSKH1, MCU, RBBP8,
AVP, ENSG00000282988, PMAIP1, C9orf50, ASZ1, RPLP2, PRPF8, SUGP1, ENSG00000229186, AP3M1, ENSG00000275693, CCDC51, GPHN, ATPSCKMT, EEF1A1P23, LYL1, ASCC2, TRIM50, MORC3, AHCTF1, ENSG00000178636, SRSF2, ENSG00000255835, NDUFS2, AC018761.1,
USP31, LRRC2-AS1, FENDRR, PPA2, PLCB3, ENSG00000226549, RPEL1, F7, JMJD8, AL513190.1, FAM168A, ENSG00000266904, AC138761.4, TPGS2, ENSG00000163156, ENSG00000276412, ENSG00000218198, CLPTM1L, ODF2, SPRING1, TAF1A-AS1, WHR1, AC005225.2, GCDH, ZNF644,
ST6GALNAC6, CTBP1, TCP1, PPP1R14A, LILRB1, AL137009.1, CLIP3, SPAG7, CLN5, POLH, ENSG00000234816, ZNF155, OR2B2, ENSG00000232454, SETD2, SLC30A10, DNAI7, FKBP2, AC009309.1, HELQ, LOC105376350, KLK2, FOSL2, ENSG00000280129, DUSP28,
ENSG00000267360, CCDC13, HPR, SIPA1L3, CFAP90, SMARCD3, EZH1, FOXR1, MIR6806, ENSG00000255518, SDF2L1, APEX2, OBI1, SEC23A-AS1, DNAAF1, MYBL2, GRAMD1C, ENSG00000237130, PYGM, KIAA0930, PIWIL4-AS1, ERMP1, ABCA6, IL23A, TXN,
NRDE2, EEF1A2, HERC5, MTIF2, PEPD, COQ8A, PPAN, LOC105372295, NOL12, NCAPG2, ZNF10, LIN9, OSGIN1, DCAF8-DT, PTGER4, PALLD, UVSSA, SRPRA, RNF169, ZNF45, PRMT5-DT, NISCH, ELMO3, OSBPL10, EDRF1,
THRIL, ENSG00000242358, SMIM2-AS1, CSTF3-DT, PGLYRP4, TRIM11-AS1, MEMO1P4, MMP11, FIRRM, FKBP4P6, GRIN2B, KIFC3, SGPP1, ENSG00000261239, ENSG00000261423, EEF1AKMT1, HAUS7, MYO15A, MT-ND6, ENSG00000245768, FOXP2, WDPCP, ENSG00000280064, ZSCAN16, MIR4734,
ENSG00000252409, CUTA, CKS1B, NDUFB4P6, AC020908.3, ARHGAP44, AC092944.1, PLK5, AL033528.2, PRRC2A, ZNF219, AGO1, SCAT8, STAM2, SDCBP, MRPL48, MFAP3, SAA2, CYP2U1, GPRC5C, ISOC1, ZBTB11, LRRC42, RPS8, AC018521.2,
FABP5P3, VN1R83P, VAMP3, MT-CO1, CTB-30L5.1, DGKA, ECHDC2, COL25A1, DOK1, SDAD1, LPCAT3, ATPAF1, MTMR9, NOP14, PSMD1, ADAM15, PDPR2P, LRRC10, MBL2, ENSG00000237525, ENSG00000268889, ZNF770, MUCL3, CD276, LAMTOR5-AS1,
PMEL, MAPK10, CYP4F11, SCARNA17, ENSG00000220666, FASTKD3, STKLD1, GLIPR1L2, RN7SL328P, LINC01671, PIH1D2, AP003419.2, PAK1, TARID, CHCHD1, H2BC12, STXBP4, SSBP1, SWT1, DNAJB2, AIMP2, ARPIN-AP3S2, SLC13A4, MIR6813, UTP15,
SHC1, HSD17B6, LOC124904710, RNU5A-1, ACSF2, ENSG00000277511, DHRS7, RNU6-884P, RABIF, AFG2B, BNIPL, ENSG00000213630, ENSG00000260031, CCT7, ENSG00000217801, HAUS5, RNF13, TXNDC5, ATP6V0D1, FAH, AC012368.1, ENSG00000237931, TJP2, VTRNA1-2, PRAME-AS,
MTG2, ENSG00000243491, ABCA15P, SDHAF3, GPN2, EFNA4, MIR4531, RFX1, TUBA3FP, ENSG00000251203, KIF9, SOCS2, ENSG00000259826, ANKS6, PTS, CPSF4L, RAB8B, FAM184A, LYRM4, AP001790.1, TXNIP, ENSG00000180071, EWSAT1, RRN3P1, AC010761.6,
FAAP20, PPP1CB, POU2F1, PDLIM2, GTF2F2, TRAPPC3, ENSG00000253269, FAM76AP1, LYRM7, PLEC, PRRX2-AS1, ENSG00000245526, ABCA13, H2BC3, NDUFV3, AL035427.1, RHOG, ENSG00000283208, UGT2B15, LTA, RAPGEF2, MZF1, P3H1, GPR6, DHX34,
MAGOHB, YIPF5, AL592301.1, ENSG00000231245, RN7SL505P, MDH1, ENSG00000281501, ITM2C, PPP1R15A, PPP4C, RCOR1, MLF1, KCNC3, ENSG00000235370, ZNF426, HYMAI, TMED4, ITFG1, TNFRSF6B, ENSG00000214077, ENSG00000259953, ACTG1P25, GALNS, PTOV1-AS1, ZNF613,
MIR5696, RNU6-1050P, RASSF1, ENSG00000251535, SENP3, AC004156.1, EP400, RNA5SP333, MIR4653, PTPN12, SH2D4A, FBXO22, SRCAP-AS1, SFMBT2, PDCD1LG2, FCER2, PPM1G, ABCA17P, MAML1, COL25A1-DT, BDH1, PHOSPHO2, MS4A1, BNIP3L, CAPNS1,
DDX21, ENSG00000224157, TMEM132A, SETD3, ENSG00000269476, UBQLN4, TFEB, ENOSF1, RALA, ESRRA, NUP54, AL133372.2, BCO2, ENSG00000235211, MED22, FAM184B, DHRS2, ENSG00000251445, RESF1, EIF3F, SPACA1, FLVCR2, ENSG00000255966, RNU5B-4P, ENSG00000256100,
CFAP36, PIP5K1C, GSPT1, LINC01465, CTTNBP2, AC121764.1, PRICKLE2-AS3, LMLN, TRMT2A, ZMAT3, ODC1, HAO1, ENSG00000224616, BICRA-AS2, MOV10, UBXN11, ENSG00000176124, DNAJC8, ENSG00000215283, ZNF700, RPS17P3, THUMPD2, CORO6, KEAP1, LHFPL1,
ENSG00000273171, BLTP3B-DT, ZNRD2, PRRT3-AS1, AC026803.2, COPS8, ANP32BP1, ENSG00000258668, VNN1, VAPA, USP20, CSNK1G3, YBX1, BDP1, ESYT2, TIPARP, FAM111A-DT, PACSIN2, ENSG00000267648, LRRCC1, HNRNPA0, ALKBH4, LOC124906141, COX14, ABITRAM,
ADAMTS17, MFSD12, TTLL4, ENSG00000265690, KLHDC9, TKTL2, CD79A, C1orf159, ENSG00000280103, HOXB7, DGAT1, CLNS1A, RTEL1P1, ENSG00000258101, MCRIP2, ENSG00000217783, ENSG00000230535, TAF10, HEATR5A, RNU6-612P, LARGE1, AP000350.5, SFT2D1, ENSG00000268266, SLC38A2-AS1,
DR1, ITPKC, ZNF271P, LRRC32, PAXIP1, AC005920.1, FAM117B, DDX23, AC025259.1, LYSMD1, DNAJC3, GLI4, ARHGAP23, ENSG00000234789, ENSG00000242337, CCER1, ZNF740, COPS4, ENSG00000257303, NGB, SUPT16H, CCDC174, ENSG00000255443, TADA3, AL050320.1,
ITGB7, AK1, ENSG00000235101, FKBP6, KIAA1614, MT-ATP8, SNRPE, METTL1, MYO16, AL139287.1, LAD1, SNRNP48, ARHGEF10L, FMNL1-AS1, AC005277.2, DNM3, PATL1-DT, HAUS8, ZDHHC7, SLC6A12, KIF14, PXMP4, AC019254.1, H2BC8, SSBP4,
MLC1, ZC3H18, DBIL5P, ZHX1-C8orf76, CENPH, MAPKAPK5-AS1, MT-ND4L, AVPR2, ZBTB37, TOMM5, ENSG00000245322, MALRD1, NR1I3, TMEM205, CFHR5, Z82244.2, ADAM30, C20orf96, GAD1, IL3RA, ENSG00000267598, LIM2, NUDC, AC108673.2, TUBG1,
ZC3H4, RPL4, SMAGP, NOP53, CARMIL2, ABCD3, CDV3, ENSG00000267120, CSNK2B, ENSG00000244513, AC134043.2, WDR55, PPT2-EGFL8, HNRNPL, NDUFA3, LOC105372480, ENSG00000269107, ENSG00000260101, DKKL1, ABHD14A-ACY1, OASL2P, ITK, AL499627.2, ADIPOR2, NEK8,
SEPTIN7P2, HILPDA, DNAJC16, LINC02404, GPRC5B, MED13, ALG3, RNU6-151P, ENSG00000277549, INVS, H3C11, RPS29, ATAD2, TMX4, ENSG00000258012, RPP40, LINC01569, AC012409.3, SMLR1, NIPBL, GABRA4, AL592494.2, TIGD4, ENSG00000203616, PKM,
GAK, GDI1, MYO1C, RTEL1-TNFRSF6B, FTHL17, ENSG00000260657, LRRC49, PRKG1-AS1, TMF1, MARS1, CRTAP, ENSG00000197744, FAM240C, ENSG00000258982, TMSB4X, RELCH, ATF4, LTO1, KIF18B, DUSP19, ENSG00000280440, PIGM, POLDIP2, ZNF554, SCAMP1,
E2F4, ENSG00000235645, AP002807.1, VKORC1, SMARCA2, TCAM1P, SNORD2, CNBP, ENSG00000180172, FEN1, ENSG00000228144, ACYP2, UBE2D4, IAH1, FAM86FP, TNIK, CXCR3, ASH1L, CLEC16A, OPLAH, SH3BGRL3, AC011498.1, MARCHF2, CPEB2, N4BP2,
RNU6-225P, TRAM1, COL5A1, SLC25A40, MEF2A, MTND5P2, NAP1L1, PNP, SEMA4D, RNU1-47P, EIF3D, ARHGAP12, WDR87, SMARCA1, DDIAS, WDR70, ZFP30, BUD31, NR5A2, ENSG00000182625, SNUPN, PAOX, MRPS2, UBE2W, FCRLA,
ENSG00000260729, FES, SDC3, FBRS, AQP7, JMJD7-PLA2G4B, IPO13, ROGDI, ENSG00000215464, SH3BP1, LINC02204, RNU6-810P, GP1BB, ZNF718, RBAK-RBAKDN, VEGFA, FAM86KP, ZHX3, FRYL, HPX, TTLL3, MZT1, RHOF, AC009133.2, TIA1,
EHD2, BLTP3B, RNU6-232P, ARPC4-TTLL3, DNAI1, TBC1D24, LINC00334, GTF2F1, SCO1, CLEC17A, RN7SL614P, AL020996.1, ENSG00000283201, MIR6090, ZSCAN5A, SPDL1, CA5B, HNRNPC, APOA2, C1orf54, RNPS1, TPTE2-AS1, AL691403.2, ENSG00000272081, ENSG00000268133,
LINC01411, DDX31, ENSG00000278404, HOXB-AS3, RNF207, ENSG00000223973, ADRA1D, SEC11A, ENSG00000229115, TSSK3, PRRT4, DAZAP2, THEM4, IRAK1BP1, FKBP15, UCP2, AC005944.1, GPX3, DPF1, CD83, PRKG2-AS1, SPG21, CSE1L, TBC1D4, GIPR,
SLC12A7, EIF4H, PRKCD, ZC3H11A, ENSG00000235681, APOO, LOC107984948, TEC, ADCY4, DSN1, FBXL12, RPSAP31, C22orf46P, CST6, UBXN7, ZNF302, RPS27AP6, CYTIP, TWSG1, C15orf62, MYO19, ECH1, AL139124.1, ZNF814, ZNF652,
USH1G, ZNF568, ZNF284, LTBP3, SCAMP4, METTL2A, GDF9, STYXL1, SLC30A5, ELMOD3, PDZK1IP1, RNU6-92P, POC1B-GALNT4, CCNT2, BEX4, MTRR, ENSG00000234350, GDAP1, MIAT, CWF19L1, SNORD43, IPO9-AS1, MARCHF4, AP005329.3, PSRC1,
H1-3, TRUB2, ZNF391, DLX4, DLG1-AS1, CCDC157, CABLES2, ENSG00000236018, H3P36, NSA2, NDUFA5P3, SMG8, RUSF1, H2BC26, PFN3, ENSG00000259231, PFDN4, ENSG00000255182, INTS15, LINC02609, CD109, SLC2A14, DNAI4, DEFB123, RTL8B,
ZC3H15, LRIF1, CHCHD10, PAFAH1B2, UGT2B4, ENSG00000257624, ENSG00000273612, ARF3, SPRYD3, CNOT6, RNU6-950P, ANKLE1, AL589843.1, LRRC57, UGGT1, ENSG00000257155, SPAG4, TMEM63B, LINC02289, SRSF9, C1S, LINC01347, CHKA, RCOR2, UBA6,
AC006450.1, ALG8, FOSL1, LIPG, SCYL1, LNC-RHL1, C2CD4B, KLHL5, ENSG00000265428, LINC00605, SIRT2, TXNDC15, HDDC2, ENSG00000280331, PNPLA6, RPS21, AC093627.3, FERRY3, TRIML2, ENSG00000256167, PLCG1, SLC50A1, ENSG00000257808, SDHA, ST3GAL4,
NEU4, CIZ1, DDOST, AC004672.2, SMIM29, YIPF4, CCDC120, RDUR, OR8A2P, ENSG00000283515, TMEM254, RNF17, SLC41A3-AS1, EXOSC3, PLK3, DEDD, PPIB, LINC00473, ALMS1, RPS3A, ZNF35, VPS26C, ZNF875, ZNF33B, THUMPD1,
FLOT1, RARS1, SNORA26, DOCK6, ENSG00000214807, ENSG00000259827, GRHL3, GPX2, ZFP14, H2BC17, ENSG00000214045, SHPK, ARHGEF9, ENSG00000233509, CXCL14, ENSG00000280087, PATL2, GASK1B, AC015849.4, AC002094.4, STEAP1, ALG6, ENSG00000258411, ANXA2R-AS1, AF124730.1,
ENSG00000237540, MAD1L1, ENSG00000268869, AGPAT3, AC015849.2, WDR41, SIGLECL1, PIGA, ENSG00000235214, RAF1, ENSG00000237298, ENTREP3, ENSG00000279446, GET4, SORL1, PTPN6, RNY1, BCL2L11, WDR59, MRPL58, ANKRD36BP2, ENSG00000182347, HDAC11-AS1, ENSG00000237612, ENSG00000282933,
KRABD1, KLF4, ENSG00000238215, RNF225, HABP2, SFMBT1, MECP2, SLC2A8, ENSG00000230273, AL034548.1, BKGD, ARHGEF17, JOSD1, ANKRD17, POLG-DT, MIR3928, THTPA, LOC730098, HMGN3, ENSG00000124224, PDXP, IFT70B, MCF2L2, CCT3, REX1BD,
LOC124902280, PARP11, AL844908.1, NAXEP1, LINC00885, ENSG00000256591, MKNK2, CROCC, ODAD4, TMEM200B, PPP6R2, ENSG00000241353, ABLIM2, BTN2A2, NR1H3, ZNF350, TMEM161B-DT, ENSG00000240131, DIP2C, MGST2, DGKH, ENSG00000236814, ENSG00000259195, ZNF221, ENSG00000260443,
ENSG00000240992, AOX1, AC017002.5, MTA1, RPS14P1, ENSG00000256844, RNU7-60P, PRAC2, WDR43, MT-TP, LOC101927769, AK2, RBM47, ZWILCH, TBL3, RAB4B, AC096649.1, TMEM217, GRAMD1A, MRPL11, ENSG00000233483, DST, NEURL2, CAMTA2, ATP6V1B2,
GBX2-AS1, ARHGAP25, LOC100996437, PRR36, DDX50, XRCC6, EXD3, FADS2, RPS3, NIFKP5, FAM151B-DT, POLR3K, RPL10P2, BTF3, SMIM36, OIP5-AS1, ADGRD1, ZNF865, AC104662.2, TOM1L2, LINC01961, RIDA, ENSG00000235748, ENSG00000263293, ENSG00000171570,
TMEM86A, MT-CO3, TYMP, CPSF3, ENSG00000235790, UNKL, GGTLC2, MRAP-AS1, LINC01667, KLF17P2, PPFIBP2, KMT5A, RSRP1, HGH1, WFDC3, TRMU, PAIP1, WDR35, KLHDC2, RILPL2, ENSG00000179101, PLEKHB2, ZNF559-ZNF177, SLC1A6, TCEA1,
AC104794.3, MTMR14, ZMYM6, KIAA1586, Telomerase-vert, GLMP, NFS1, PDS5A, ENSG00000254966, B3GALT4, ELOVL1, LOC101929494, TTC24, GARNL3, RPL32P27, CFAP20, TMPOP2, HOXB3, GNG3, B9D1, XXYLT1, FAM124A, RN7SL219P, PCAT7, C1GALT1,
C5orf63, MRPL24, ZDHHC12, MORN4, TIMM17A, ZKSCAN5, PPIEL, GBE1, UBE3D, NDUFA12P1, KRTAP5-5, KBTBD6-DT, HSD11B2, CTCF, LRRC37A14P, OTUD3, AC005776.2, RFNG, HDAC4-AS1, ENSG00000249069, DNAJB11, THOC1, RHBDD1, ENSG00000251301, SAAL1,
SPMIP3, TLNRD1, THEM6, HNRNPR, FSD1, NCK1, WNK3, RN7SL774P, IFITM5, NDUFC2-KCTD14, KCNIP1-AS1, SLC25A37, CRIPT, HMGB3P21, ETS1, ENSG00000257221, NCAPD2, ZNF529, FIRRE, RIPOR1, GRID2IP, MCRS1, RPS6KL1, KCTD2, H2BC14,
KIF2C, ENSG00000181222, LTB4R2, KTI12, RAD18, RNU7-115P, ELOA, ENSG00000234680, AC069503.3, LOC105372165, ARPC5L, RPS27AP4, ATG2A, POC5, FKBP9, RARRES2, ZNF514, PSMF1, INTS3, ACTMAP, INPP5D, CHEK2, ENSG00000260669, RNF157, ENSG00000173366,
DCTD, STAT4-AS1, KCP, ITPR1-DT, MIR5690, MOGAT1, PIP4K2A, PHF13, SLCO1A2, HEXD, AFMID, PXN, ZNF174, MIR4521, TM9SF4, RTBDN, SLC38A4-AS1, DPP9-AS1, PTPN21, PPP3R1, ENSG00000213433, LCMT1-AS1, TUT7, ATP5F1A, TPRG1,
SPATA4, AC063965.1, H2BC18, GGA1, ENSG00000270761, SECTM1, ENSG00000246250, KLF15, LRP5, ENSG00000242908, TACR2, COPB2-DT, ENSG00000270533, ZNF775, ZNF790, DSCC1, CHCHD6, THAP1, RPL9P25, MYEF2, KIF21A, MOCOS, RNU5E-1, LYPLA2, H2BC7,
ZNF407, CST13P, TPR, NUDT3, TLE5, AC073862.1, NTHL1, DHX8, TTC13, AC246680.1, SERPINA11, RPL18A, NDC80, LYAR, MAPK8IP3, ARHGAP8, ENSG00000280046, TSEN54, OGDH, SLC38A2, MACF1, RNF111, MRPS31P5, RPS17P6, MIR3675,
SNRPD2, LITATS1, UBL3, DDX18, PPP4R2P4, TRIM47, GPR18, LINC00543, SENP2, KIAA1143, ENSG00000272662, ALS2, PPP2R5A, ENSG00000230385, CHCHD2, KDF1, SERPINF2, SMCHD1, DYDC2, ENSG00000224680, LCMT2, LIPT1, NR1H2, OSTM1, LMO7,
IL17RC, NOL6, LINC03227, RN7SL2, ENSG00000279444, GALT, SMAD3, HDAC6, LOC124900916, RHBDL1, MINPP1, GNAI2, ENSG00000279588, TAX1BP1-AS1, ADGRB1, RNU6-450P, AKAP8, ZFAND3-DT, XRN2, AC012456.2, ENSG00000261719, RNPC3-DT, DPH7, ENSG00000277922, GALNT7,
TYW3, UBR1, GGA3, MRPS23, ENSG00000280138, GPX4, NUP188, VPS13B, EEF1D, AC020931.1, SYP-AS1, MTMR6, ENSG00000238008, ALOXE3, AC104521.1, C2orf68, DPY19L2P2, TBCK, NKAP, ENSG00000205534, ATP6V1G2-DDX39B, ABHD14B, DBR1, CEBPA, ELOF1,
ENSG00000258774, TJP1, AC106037.3, PLXNC1-AS1, CNOT1, PAK6-AS1, C10orf53, MIR302D, ARMCX5-GPRASP2, RPL10A, METRN, C16orf86, SGSM2, TXNDC17, YWHAE, CENPS, CERT1, C1R, FAM229B, SETDB2, RABL2B, PSMB7, PPT2, CMC4, PNRC1,
NOP56, AL157831.2, RNF167, LHB, C9orf72, LINC01635, KHDRBS1, THEM5, MT-ND3, ENSG00000237301, ARL8BP1, EFCAB13, ENSG00000280023, SNRNP35, AAMDC, LINC01410, CFL1, PTBP2, CDK2AP2, ZNF571, CASK, CRYZ, ZNF146, GPR108, ENSG00000267265,
RNPEPL1, MTARC1, EPHX3, PTPN13, ENSG00000212978, POLA2, OFD1, AL513165.1, CD320, UQCC3, TBX18, BLNK, PRKAA1, CPT1A, TH2LCRR, ITFG2-AS1, GPR89P, SNORD27, AP005273.1, ARHGAP4, MRPL57, TMEM156, SLC7A9, DMAP1, DAXX,
HYCC2, ENSG00000279879, ADH1B, VCF1, BTG4, PEBP4-AS1, PSAT1, NOP9, APBA2, AP3S1, MT-ND5, AC100791.2, DNAJB14, AC092120.1, ATP6V1H, PGAM1, MIR4525, ATP8B3, ENSG00000282995, DMPK, CIBAR2, TMTC3, NUP43, RAPGEF3, KLHL7,
WDR77, NAA50, ANKRD45, NIBAN2, EMC6, POLR3H, RPS28P2, RN7SL784P, AC098828.2, CLPB, FTL, EFNA1, ZNF282, IBA57-DT, DZANK1, DNAAF10, ENSG00000227864, HBE1, AFG1L, RPL21, RPL23AP79, LOC124904795, CCDC127, ENSG00000259363, MIMS1,
ABCA8, SLC25A29, PLEKHA8, CELF5, MTSS2, MRPS30, AKAP2, PIBF1, ENSG00000223508, ENSG00000213277, ENSG00000218772, CASTOR1, ATG101, PI4KAP2, ENSG00000269037, ENSG00000259115, MYRF, HSD17B7, ZNF169, CIMIP5, BPHL, ENSG00000267261, YY1, PTPN23-DT, RFC1,
ENSG00000234043, MGLL, CFI, TMEM256, CHD5, AHNAK, PCBD2, LOC124900370, CDH13-AS2, DSP, DGKE, RNVU1-28, TRAF2, CR382287.2, VAMP7, RWDD4, PLCD1, AC053503.5, CYFIP1, ZNF776, ENSG00000238166, POFUT2, FDX2, PI4KA, EFCAB14,
CCDC12, FTX, OTOP3, PLIN3, CCNG2, CCNYL6, SCUBE1, CLASP1, EIF2B2, AC127496.4, CNOT11, AC008543.5, PIK3R4, N4BP2L1, ENSG00000249746, Y_RNA, ZNF441, VGF, CDK2AP1, MRPL45, KHDC4, RPSAP24, WIPF2, CREBZF, CTNNBIP1,
AC006441.1, RRAS, HIPK3, ETV4, NMRAL1, MYADM, ELAC1, CCR7, CYP4A11, DDX17, CNPPD1, DCUN1D4, KANK2, ENSG00000226944, KCNK6, NPW, TXNL4A, RNU1-1, ENSG00000260498, QSOX1, ENSG00000133961, SLFN13, HEATR4, ZCCHC24, ZNG1E,
FIBP, RIMS2, DESI2, AC105275.1, DPH1, NFKBID, STRN, RMND5B, AC016831.1, G6PD, AGRN, ENSG00000273062, ENSG00000257489, TRAM2-AS1, RN7SL793P, FHL2, UBAP2L, MPZL2, ENSG00000246560, LBR, PLEKHF2, SPINT1-AS1, NAV2-AS3, RAB34, TESC,
TBL1X, RDX, WAS, AC021016.3, AZIN1, ENSG00000205433, AC090912.1, CPEB3, AC020765.2, AL355803.1, C7orf57, TRAF3IP2-AS1, SMYD3, ZNF653, RNU5B-1, MTATP6P11, DHX29, LINC02724, RAPGEF4, FUT6, ENSG00000224086, AC099524.1, RCCD1, DCAF16, CDH23,
ADIPOR1, AP000936.1, CBR4, ENPP7P8, RRS1, LOC100289230, NSMCE1, CBFB, RNU1-108P, ENSG00000231802, HCFC1, TOPAZ1, VPS25, IGHMBP2, ADAMTS1, CDK5RAP3, MC1R, FPGT-TNNI3K, ENSG00000236318, RBPJ, ENSG00000279539, ENSG00000261886, DHRS4-AS1, LOC107986400, RNF103,
ZFAND1, RRAS2, AC007639.1, ABRACL, PTRH2, DRC8, ENSG00000239523, PCNX4-DT, RNF115, MANBAL, COX8A, CSDE1, ACOT4, ACTN4, P4HTM, CATSPER2P2, AC125494.1, USP43, GAR1-DT, RNU6-1209P, SREK1IP1, GSTM2, ITGA9-AS1, SACK1E, ENSG00000267396,
AC131254.2, BCORL1, SNRNP200, MEIG1, ENSG00000255730, OTX1, DDIT4-AS1, SIRAL2, RPS6KA1, ENSG00000141979, BAG4, BCL2L2-PABPN1, STX10, RAB35, C21orf91, LOC105377730, LOC100533997, CASP6, JAGN1, ASPA, SPA17, RN7SL275P, POLR2C, AL358781.1, ENSG00000244676,
LAMA3, PRPF39, LINC00659, ACOT13, KAT6B, OARD1, ONECUT1, THOC2, VMA22, AFF1, ENSG00000215067, NAXE, GKAP1, LINC02259, DERL3, CNDP1, ERO1B, ZNF624, MLPH, RAB19, DOCK4, ENSG00000243501, ENSG00000259592, AC019130.1, SCIN,
ENSG00000267446, DAPK3, HMGN1P15, TIMM21, ENSG00000254010, PTGR1, RBM12, ATP6V0E1, HTRA2, RPL23AP82, TP53, ENSG00000279799, RHOT2, TK1, ENSG00000215483, KARS1, MATCAP2, ZNF609, MIR6879, MAT2B, AC104534.1, ENSG00000230953, ZSWIM7, ENSG00000255533, THAP6,
ENSG00000232022, RNF5, ARHGEF19, LINC02684, LINC01169, TPM4, LRRC37A11P, HSD17B10, ENSG00000258677, ENSG00000230852, IKZF5, SMO, CELF3, ENSG00000159216, RPL37P25, ATG14, RDH10, SMC6, KCNG1, BAZ1A-AS1, COQ7-DT, RNU6-797P, STK40, RNU4-13P, RRBP1,
RBM42, DNA2, C1D, MAMDC4, MIR4674, CHAC2, PEX39, PPAT, ZNF614, RGMB, HRG, TRIM23, MRM1, JTB-DT, AC009133.4, PSMC2, SYCE2, USP40, ECHDC3, EIF4G1, TIAM1, GALNT14, CCL17, LIN7C, H2BC15,
CAPRIN2, ZNF250, DENND4A, LASP1, ENSG00000277426, ENSG00000273299, ENSG00000223635, SFSWAP, MRPS5, ARMH3, LINC00958, ANP32E, SMARCD1, FANCB, FLNB-AS1, KLC4, ZMAT1, ENSG00000279691, RNF168, KAT7, GAPDHP16, G2E3, MPP1, ACSBG1, TMEM259,
MIR548H2, PLSCR1, SGCA, NONO, HACD2, TECTB, RPS19, RPS20P23, FGG, CLINT1, ULK2, N4BP3, PTPRH, MAN2B2, RPS13, CCZ1, LOC100652758, USP53, ENSG00000236792, PBK, NDUFAF4, BRD9, SNX10-AS1, ABCA7, TUBB3,
ZNF276, CENPN, VPS53, ZNF317, TMEM30A-DT, TMEM242, EGFL8, IDH1-AS1, B9D2, HERPUD2-AS1, MIR4489, ANKRD13C-DT, ENSG00000242136, CLTC, MRPL16, ENSG00000229582, ATP5PF, AGO3, UGT2A3, CEP55, GPS1, MIR4727, ENSG00000230641, ENSG00000280096, MIR597,
ENSG00000270494, OGT, MIR4482, SMAD3-AS1, REPIN1-AS1, ENSG00000225447, WDFY2, ENDOG, EDC4, SART1, LOC124900376, ZC3HAV1L, AADACP1, ENSG00000260900, LEF1-AS1, LTBP1, CAPN15, ARHGEF3, KIAA1958, ICE2, NPIPB2, GLOD4, TLK2, AC034206.1, GATA3-AS1,
INPP5A, SNORD54, FAM86HP, NDUFAF6, CAND1, GLYATL1, IGLV6-57, DPP8, KLHL26, FBN1, TACR1, ANKRD36B, ENSG00000251685, SNHG19, ENSG00000228293, EMSY, DNAJC14, DDX39B-AS1, ENSG00000267986, GTF2A1L, NKX6-3, TTI2, CISD3, KAT5, MIR3186,
EPS8L2, KDM7A-DT, GTF2A1-AS1, CINP, DGCR6L, SORD2P, BCAR4, TMEM25, LINC01806, CCL16, FAM221A, VCL, LINS1, TWNK, INTS6, TLCD3B, DCTN2, KYAT1, PRMT2IP, JPH4, LRMDA, ANPEP, AUTS2, CRISP2, ATXN2L,
FAR1, LRRC56, HYAL3, ENSG00000268434, PRRT1, MYO1G, ENSG00000212127, FYCO1, LOC100422528, ENSG00000279452, NFIC, CCNC, CRABP2, GEMIN5, DONSON, ANKRD20A11P, AC024267.6, ST3GAL1, PARD6G-AS1, ENSG00000214439, CCNY, RNU1-151P, BLVRA, C1orf74, STRAP,
SLC25A47, ARK2N, PPP2CA, ZNF627, ENSG00000188185, H2AC25, ENSG00000239719, MARCHF5, ZNF333, FBXO9, LINC02739, COX15, PACSIN3, GNPDA1, ENTPD4, NPHP3, ENSG00000215154, ZNF267, RPLP1, RMP64, TACR1-AS1, ZNF503, FJX1, MTF1, WRN,
MPRIP, ENSG00000268858, AC092849.2, PRC1, RPL36A-HNRNPH2, KLK8, SNORD15A, DBT, LINC01909, LINC02981, METTL23, MTPN, AKAP3, SOD1, ENSG00000222974, CMIP, BRD10, IARS1, PPP1R26, KBTBD2, POLR2M, CD68, SF3B4, NOS3, PRPF3,
BRIX1P1, GATB, CFD, ABHD3, AC005486.1, CCSER2, PCNX3, OR51B5, AC007950.2, ZNF3, TNS3, LINC02909, RNA5SP245, ASCC1, NFYB, ENSG00000268784, LAMB2, RC3H2, GGACT, RNU1-93P, TYMS, TBC1D12, FLOT2, AC015849.3, WDR33,
CCDC43, AL121944.1, AC092535.4, DPF3, PUS7, THAP2, KRT18P67, CPNE6, DEK, DDX19A-DT, ENSG00000276576, ENSG00000255641, AC245014.3, MALAT1, SIRT4, GEMIN8, FASTKD2, ZSWIM4, HSCB, GRAMD1B, ALG1L9P, UNC79, TMCC3, IGSF8, DNPEP,
TRMT6, ISLR2, GPLD1, ENSG00000257411, ZNRF1, MIR3137, AQP5-AS1, PREPL, ENSG00000269054, CLHC1, FAM78A, GARIN5A, POLDIP3, APPL1, RASGRP3, CLDN2, SYNPO2L, ZNF26, KIAA0753, SLC31A1, RNU6-790P, C11orf58, POLD4, AC010487.3, ENSG00000267099,
ENSG00000258990, IFI27L1, ENSG00000269961, IGF2BP1, LINC02028, LOC102723324, CDC5L, FIGNL1, DFFA, DDX43, FAM216A, GALE, CNOT2, CCT6B, GMNN, MX1, H2BC11, ACTR8, RHBDF1, BST1, RWDD2A, SNORD48, DYNC2I2, RNF32, DPEP1,
DTWD2, ZNF799, MARCHF6-DT, GRHPR, ENSG00000270149, LOC100288001, PNPT1, MRPL22, EIF3J, ACVRL1, ENSG00000250030, POLR2G, ENSG00000274547, ZNF440, P2RX7, NDUFV1-DT, SPACA6, UBE2I, Z93930.2, RBX1, RB1CC1, AC093249.2, ENSG00000223899, COPZ2, FGA,
MPHOSPH9, SLC25A51, DNAJB6, RNFT1-DT, AC011481.1, RCL1, EOGT, MUC1, SGSH, MIR4449, AL606468.1, NPHP3-ACAD11, NUP85, FUCA2, ENSG00000231471, CLIP1, SECISBP2L, ANKRD49, AFAP1, MLYCD, ENSG00000253330, ENSG00000263934, E4F1, QPCTL, RPS18P4,
FGD6, MIR6802, ENSG00000246323, CUL4A, NDUFS7, SVIL-AS1, RPL8, TMEM134, TPK1, ENSG00000267173, H2BC9, AL135999.3, ENSG00000259132, IGBP1C, MGAT3, SKIC2, AC098934.4, PPARA, STX1A, AC116025.2, SHISAL2A, DRAM1, IFI35, ORMDL2, OOEP-AS1,
KREMEN1, EIF3A, LIMD1, HM13-AS1, IGHEP2, DCBLD2, ENSG00000230337, THNSL2, ENSG00000231100, CUL3, ZBTB38, LZTR1, MIR3150BHG, VPS16, ZNF2, ABCF3, PRMT1, CBR1, CCDC38, AL138831.2, AC084781.2, NIPSNAP3B, ZFPL1, TMPO, METRNL,
IQGAP3, ENSG00000277602, SLC9A8, ENSG00000251461, SNORD26, PLA2G6, DPP7, TOP3A, WDR5, ENSG00000268595, INO80C, KDM6B, RPL21P76, ENSG00000274760, AL355303.1, MRPS7, SYT6, PCNPP2, TMEM120B, MYBBP1A, CALR, SLC38A12, ZFAND5, ENSG00000182351, NSRP1,
POTEF, VPS13B-DT, RWDD1, GLUD1P3, SLC46A1, FAM220A, QNG1, AADAC, MAGI1, ENSG00000280388, ENSG00000188223, ENSG00000229358, PARP6, CSGALNACT1-AS1, RNU6-975P, VAV2, SIX5, PRR29-AS1, EIPR1, B3GLCT, SUMO1, ENSG00000282508, MIR638, LY86-AS1, AC135050.5,
NOL3, HM13, ZNF397, ENSG00000229247, NUSAP1, AC010327.5, ENSG00000266824, TSPY26P, NFAT5, SLC34A1, AC011495.3, CCDC152, AP001412.1, OSBPL6, MIR3936, RAB18, PRXL2B, UTP18, ELP3, AC022098.4, CIRSR, METTL8, LINC01703, TMED5, SRR,
NPL, AL627171.1, LOC124900375, ZC3H12C, LINC01562, VMP1, ENSG00000231542, MATCAP1, PHF11, CD47, POLR2K, LPCAT2, EVA1C, RNU7-151P, CENPF, NFIL3, RNU7-21P, AKNA, AC015917.2, KLHL2, FLVCR1-DT, PLS1, MIR3909, HMG20A, PATZ1,
TEX2, ZNF165, ENSG00000250517, NUP88, TUBB, MIR6740, IKZF4, C19orf85, PRAP1, DPEP3, AC064807.3, AC005614.1, GLCCI1, AC127024.3, SH3BGRL, AC139493.2, RN7SL733P, CBX3, MRPL17, RNVU1-32, CRYBG2, AC007375.3, SHPRH, POLR2D, ANKRD62,
UGT1A4, TJP3, SMYD4, APOL6, THYN1, DHCR7-DT, AP1S1, AC009097.4, ENSG00000268804, GLA, RPL28, ENSG00000269646, EGR2, NORAD, SIKE1, ZFAND2A, LOC124902013, HKDC1, ERMAP, GPC2, ATP6AP1-DT, LSP1P4, SLC39A3, METTL26, FCAMR,
ENSG00000228242, PGLS-DT, PPP6R1, KCTD14, ABHD12, RPL12P8, ENSG00000249215, CLOCK, CATSPERD, GAS5, COPA, KMT2B, SMC2, SPECC1, ORMDL1, MICOS10, COL9A3, PLXNA3, ZNF708, MAML2, GHET1, SLC45A4, LINC01152, PPP1R37, AC022916.1,
ENSG00000260742, PLA2G12A, ANKRD12, ENSG00000231684, ZMYM2, PABIR2, PPP3CB-AS1, ARIH2, F2, FANCM, SLC35A3, AL391335.1, FGFR1, SKAP1, XPO1, ROCK1, EOLA1-DT, UQCC6, KIAA1671, HLA-DMA, BNC2, RNU7-41P, SSTR5-AS1, GOLGA8M, ENSG00000225969,
C6orf163, UCN2, MARCHF6, CDC20, CRTC2, HSD11B1-AS1, ENSG00000213904, AGO4, ENSG00000279133, KDM4B, CNN2, ENSG00000252839, LOC124904917, PRKAR1B, SENP1, PLIN2, IPO7, RAD23A, SLC39A10, NR1D2, INPP5J, SPINT2, AP001505.1, ENSG00000256725, TSHZ2,
KPNA1, TCP11L1, TECR, NECTIN2, LHFPL4, TTC3, NOL8, ENSG00000267287, CD200, AL390294.1, ALAD, DHFR, ENSG00000235994, BOD1, PPP1R35, PHYKPL, NOTCH4, ALDOA, NCOA6, ENSG00000245694, KLK1, RBM26, PLEKHG5, SBDS, ALOX12,
MIEF2, ZNF785, GPSM3, ENSG00000254893, MAP2K3, AL591926.5, AEN, OPTN, ENSG00000242097, KSR2, AL354707.1, PRMT9, ENSG00000232599, LINC01818, OTP, NDFIP1, IBA57, ZNF524, GMPPA, AC073283.2, RASA2, BCAS3, ZNF37A, CXXC4-AS1, CARNMT1,
ZNF674, WDR18, PNKP, SMARCE1, ARSD, ENSG00000277072, PNRC1-DT, ENSG00000280893, USP34, ENSG00000237753, ARAP2, ENSG00000260735, CARHSP1, TIE1, SP7, PRIM1, OR4G6P, VPS9D1-AS1, MAEL, XRCC2, DMRT3, ZC3H14, ENSG00000250115, ENSG00000260806, ATF1,
SINHCAF, CALCOCO1, PEMT, IER5L, CSGALNACT2-DT, AL360012.1, SIAH1, NBN, MIR3939, RNU6-703P, DENND6A, ECHS1, PSMD3, PTAR1, ENSG00000250727, LRRC40, SIX3, ENSG00000226659, UBL7, AC090970.1, CAMK2G, ENSG00000279368, LMX1B, LINC02093, KAT2A,
NEDD4, ENSG00000256861, FBXO24, USP50, FLI1, CISD2, MYO1D, QTRT1, SGF29, SLC25A23, LINC02391, MINDY1, TIFA, APTX, RASAL3, MEPCE, PMS2P4, ENSG00000217643, ZNF500, TAF7, PKN3, GPATCH2L, AL353593.1, QKI, SAP25,
ENSG00000259251, SNORA80E, NPM3, TMA7, ANAPC11, UBE4B, LRP3, ENSG00000101883, MRPS14, ACY1, CD164, DSG2-AS1, MCM7, GLYCTK, TIGD6, KLF13, ZNF436-AS1, DHX57, ENSG00000252211, CSK, ENSG00000253072, AC123912.1, RPS6KA5, SLC33A1, LOC102467226,
ENSG00000267422, QRICH2, AC090519.2, RBM25, ZNF286B, ZNF24, CKB, UBAP1L, NXPE3, FIS1, CERS6, ENSG00000271711, RRP12, CIDEB, POLI, RPS6KC1, RNASE4, H3C8, ENSG00000279164, DNAJC30, C8orf76, GATAD1, AC108134.2, ORC3, EPHB1,
TMEM187, LINC00904, FSTL5, GRIPAP1, SOCS7, GPR107, RBM43, AGPAT4-IT1, RTN4, CDK4, STAG3L4, ENSG00000213755, UBE2E2, RPAIN, ENSG00000222604, ENSG00000281331, ITPKA, KPNA3, DYM, AC010973.2, F12, BDNF, MTPAP, ENSG00000275646, AC092069.1,
ENSG00000234174, OSR1, GTF2IP5, USP3-AS1, AC125494.2, FBXO38, ATAD5, LOC124903398, ENSG00000229462, SEPTIN7P9, PKDREJ, LSM8, ANKRD10, UBE2V2P4, PAWRP1, ADK, NSD1, GTF2E2, ENSG00000224126, AC114956.1, C10orf88, TRIM71, ENSG00000258704, SAT1, AC091271.1,
OGFOD3, ENSG00000228801, SLC11A2, ADIRF, MORC2-AS1, EPB41L5, GXYLT1P6, CENPA, LOC100507562, ENSG00000280303, SLCO4A1, OSGEPL1, ZNF529-AS1, AC079610.1, AC023509.3, ENSG00000259022, BCAN-AS2, AC090517.2, AC124067.2, BHLHE40, ENSG00000259699, HSD17B7P2, PFKFB3-AS1, OPA1, AC079171.1,
PSMD9, UCHL1-DT, ENSG00000258957, PEX1, OCEL1, MEI1, ZNF451, LINC01192, TMC4, RMDN3, ZNF213-AS1, FBXL18, SKIC3, TMEM127, AL139383.1, MCM9, DEGS1, PSD, LRRC75A, MIR4695, AC135048.3, FHOD1, CCNYL1, LNPEP, TMC6,
ATF7IP2, SDHAF1, APTR, CDC50A, ENSG00000237854, NIPAL1, EXT1, FBXO15, RPS2P32, PHF20L1, AC107982.2, BBS4, C2orf69, TNKS2-DT, PALMD, MRPS10, GTF2H4, ENSG00000227398, F10, GAPDH, C19orf53, GPAA1, TLN2, SUGT1P3, PPP2CB,
ZNF180, TGFB2, HSPBP1, TMEM126B, PMPCA, H4C11, ATP2B1, B4GALT4, EIF3L, TRAV13-2, PARP1, LOC101928295, USP49, ENSG00000196096, TWF2, DUSP12P1, ADH5, HSP90AA1, CDC26, EPHA2, LETM1, ZNF114, ENSG00000247324, PRPS1, EIF6,
NDUFA6-DT, ENSG00000203546, SAP30BP, TTLL12, SIVA1, HRH1, LINC02518, ENSG00000158169, SLC2A10, KAT6A, RBM34, NDUFA3P6, MIR5087, AC131235.3, SCCPDH, ARMH4, RPL7P30, PGAM4, SAMHD1, LINC01366, ENSG00000267852, ENSG00000276388, PACC1, STRA6, TPCN1
